hsa-miR-574-5p
Homo sapiens, Harmonizome dataset TargetScan Predicted Conserved microRNA Targets

Link: http://www.targetscan.org/cgi-bin/targetscan/vert_70/targetscan.cgi?mirg=hsa-miR-574-5p
Set type: microRNA
Association: target gene-microRNA associations predicted using conserved miRNA seed sequences
Measurement: association by computational motif search

Genes (154):
RFX4, TCF20, MORF4L1, PNO1, MS4A7, MDGA1, SH3GLB2, PRKACB, MKRN1, BMP2K, CALCOCO1, NPHS2, C11orf96, SLMAP, TBC1D5, SHISA9, SHANK3, RNF168, TMEM150C, FOXL2NB, ZSWIM1, DEDD2, DHX40, TRADD, DGKG,
FGF11, TRARG1, INPP5B, RABL3, TIMM17B, ATCAY, RAB11FIP4, FOXN3, LMX1B, RNF19A, KCNJ4, DCAF16, TEAD1, NRN1, TIRAP, HPSE2, FGF18, ADGRB2, PIANP, MASP1, FOXI2, SEZ6L, EZH1, RSPO1, UBE4A,
SGCD, SHISA5, FAM193B, ST6GAL2, ARFGEF1, SLC52A2, STX1B, IGDCC3, NPEPPS, GNPDA1, NT5C3A, IRX4, CUL5, OLIG3, SRPRB, SLC25A34, MINAR1, CSMD2, IL1RAP, OLFML2A, CLDN10, HS3ST3B1, IGDCC4, SLC14A1, EPHA3,
SLC71A2, MYCL, JMY, ATAT1, ZNF706, RNF103-CHMP3, CHMP3, IDH1, TACR1, COL15A1, CHD7, SORCS1, CACNA2D2, SERP1, TEAD3, BCL11A, RALBP1, PTBP2, CTNND2, CD96, EFEMP1, CDC42BPB, NOL4L, CALML4, KMT2A,
OLA1, NBEA, CCDC6, ASB4, HIF3A, SLC13A5, GAREM1, NFKBIZ, SOX6, ATRN, EML2-AS1, GOLGA1, ONECUT2, ARX, RGMA, GXYLT1, ATP2B2, MAF1, LDLRAD2, GLIS3, LCORL, MEF2D, GALNT7, SCARB1, PEG10,
RAD21, NFAT5, BRWD1, FOXO4, IHH, G3BP2, C6orf89, SLC1A5, LRRC10B, FOXO3, BTBD7, CTDSPL, TNNI1, CAPN6, STN1, MMP16, ELAVL1, NSD1, EEF2K, MAPK1IP1L, NUFIP2, SMURF1, ANKRD52, NEGR1, KLF13,
QKI, SOX12, TTBK1, NXPH3
